protein deglycase activity
Gallus gallus, Gene Ontology annotations

Catalysis of the removal of a sugar or dicarbonyl from a glycated L-arginine, L-lysine or L-cysteine residue within proteins that have been attacked and modified by glyoxal or 2-oxopropanal.

Identifier: GO:0036524
Synonyms: glyoxylase III
Parent terms: is a hydrolase activity, acting on carbon-nitrogen (but not peptide) bonds, in linear amides; is a catalytic activity, acting on a protein
Aspect: molecular function
Evidence codes: IEA electronic annotation; ISS sequence or structural similarity

Genes annotated directly (1):
- PARK7 (Parkinsonism associated deglycase): enables, IEA; ISS
